GO term: L-tyrosine binding
Species: Rattus norvegicus
Database: Gene Ontology annotations
Description: Binding to L-tyrosine, 2-amino-3-(4-hydroxyphenyl)propanoic acid.
Identifier: GO:0072545
Synonyms: L-Tyr binding
Parent terms: is a amino acid binding; is a carboxylic acid binding; is a cation binding
Aspect: molecular function
Evidence codes: IBA biological aspect of ancestor; IEA electronic annotation; ISO sequence orthology

Genes annotated directly (2):
- Gpr143 (G protein-coupled receptor 143): enables, IEA; IBA; ISO
- Yars2 (tyrosyl-tRNA synthetase 2): enables, ISO
